glutamate-gated calcium ion channel activity
Bos taurus, Gene Ontology annotations

Enables the transmembrane transfer of a calcium ion by a channel that opens when glutamate has been bound by the channel complex or one of its constituent parts.

Identifier: GO:0022849
Parent terms: is a glutamate-gated receptor activity; is a ligand-gated calcium channel activity
Aspect: molecular function
Evidence codes: IEA electronic annotation

Genes annotated directly: enables, IEA (5):
GRIK3, GRIN1, GRIN2A, GRIN2B, GRIN2D
